# congenital disorder of glycosylation type IId

Organism: Xenopus laevis
Source: Alliance of Genome Resources disease annotations
Evidence codes: IEA electronic annotation

A congenital disorder of glycosylation type II that has material basis in an autosomal recessive mutation of the B4GALT1 gene on chromosome 9p21.1.

Associated genes (4):
- b4galt1.L (UDP-Gal:betaGlcNAc beta 1,4- galactosyltransferase, polypeptide 1, gene 1 L homeolog): implicated via orthology, IEA based on B4GALT1 (Hsa)
- b4galt1.S (UDP-Gal:betaGlcNAc beta 1,4- galactosyltransferase, polypeptide 1, gene 1 S homeolog): implicated via orthology, IEA based on B4GALT1 (Hsa)
- b4galt1.2.S (UDP-Gal:betaGlcNAc beta 1,4- galactosyltransferase, polypeptide 1, gene 2 S homeolog): implicated via orthology, IEA based on B4GALT1 (Hsa)
- b4galt1.2.L (UDP-Gal:betaGlcNAc beta 1,4- galactosyltransferase, polypeptide 1, gene 2 L homeolog): implicated via orthology, IEA based on B4GALT1 (Hsa)

Identifier: DOID:0070256
Synonyms: B4GALT1-CONGENITAL DISORDER OF GLYCOSYLATION; B4GALT1-RELATED CONDITION; CDG2D; CDG IID; CDGIID; congenital disorder of glycosylation type 2D
Parent terms: is a congenital disorder of glycosylation type II; is a autosomal recessive disease
